Organism: Mus musculus
Source: miEAA, miRPathDB GO Biological process mature

microRNAs (6):
- mmu-miR-669i
- mmu-miR-615-5p
- mmu-miR-141-3p
- mmu-miR-669j
- mmu-miR-200a-3p
- mmu-miR-448-3p

microRNA set: protein targeting to vacuole
